Compound: PD233503
Species: Homo sapiens
Database: Probes & Drugs

Targets (4):
- RORC (RAR related orphan receptor C): biochemical pActivity 5.55
- AMPC: biochemical pActivity 6.15
- NPC1 (NPC intracellular cholesterol transporter 1): biochemical pActivity 5.25
- RAB9A (RAB9A, member RAS oncogene family): biochemical pActivity 5.2
